Organism: Mus musculus
Source: miEAA, miRTarBase mature

microRNAs (30):
mmu-miR-5136, mmu-miR-1187, mmu-miR-467g, mmu-miR-1198-5p, mmu-miR-297b-5p, mmu-miR-466p-3p, mmu-miR-466m-3p, mmu-miR-15a-5p, mmu-miR-297c-5p, mmu-miR-329-3p, mmu-miR-466c-3p, mmu-miR-466e-5p, mmu-miR-466d-3p, mmu-miR-466p-5p, mmu-miR-1941-3p, mmu-miR-136-5p, mmu-miR-466b-3p, mmu-miR-466o-3p, mmu-miR-297a-5p, mmu-miR-466a-3p, mmu-miR-466f-3p, mmu-miR-466a-5p, mmu-miR-511-3p, mmu-miR-1b-5p, mmu-miR-466e-3p,
mmu-miR-362-3p, mmu-miR-466i-3p, mmu-miR-181a-5p, mmu-miR-297b-3p, mmu-miR-340-5p

microRNA set: 2022-09-03 00:00:00
